Organism: Rattus norvegicus
Source: miEAA, GO Annotations indirect mature

microRNAs (18):
- rno-let-7a-5p
- rno-let-7b-5p
- rno-let-7c-5p
- rno-let-7d-3p
- rno-let-7i-5p
- rno-miR-1-3p
- rno-miR-129-5p
- rno-miR-132-3p
- rno-miR-138-5p
- rno-miR-185-5p
- rno-miR-18a-5p
- rno-miR-203a-3p
- rno-miR-206-3p
- rno-miR-223-3p
- rno-miR-320-3p
- rno-miR-378a-5p
- rno-miR-382-5p
- rno-miR-92a-3p

microRNA set: positive regulation of glial cell proliferation (GO:0060252)
